negative regulation of protein kinase activity (GO:0006469)
Caenorhabditis elegans, WormEnrichr library GO Biological Process GeneRIF Predicted zscore

Set type: genes predicted for the term from their co-expression with genes already linked to it

Genes (200):
W03G11.4, unc-70, madd-2, daf-4, smk-1, magi-1, miz-1, unc-26, Y39G10AR.11, zfp-1, mtm-3, unc-71, gldi-3, F07C6.4, tbc-13, attf-3, dpy-22, wnk-1, nurf-1, rin-1, Y43F8C.3, znf-236, sax-2, plx-2, ubr-5,
arrd-28, plx-1, Y57G11C.18, sma-9, frl-1, R04E5.8, F39C12.1, picd-1, csk-1, cnk-1, che-3, mrck-1, gck-4, chd-7, sea-2, osm-1, T24B8.7, dpy-28, mask-1, ing-3, sma-1, rbr-2, grk-1, T04C9.1, trpp-9,
hmp-2, nhr-20, dip-2, pqe-1, baz-2, unc-34, Y79H2A.3, cdh-4, fmil-1, pac-1, Y32H12A.8, unc-16, mel-11, F46H5.4, unc-33, sam-10, hmp-1, lin-59, phkb-1, coh-1, nsy-1, let-526, nrps-1, afd-1, pqn-65,
lin-13, kpc-1, M02E1.1, ama-1, src-1, let-363, maco-1, par-1, cnt-2, lat-1, mig-38, jmjd-2, zag-1, lron-11, sur-2, pqn-41, pis-1, hecd-1, tra-2, ddr-2, toe-4, T28B11.1, rbc-1, ptp-3, unc-73,
gei-17, B0511.12, cmtr-1, cam-1, lrk-1, sax-3, epc-1, cbp-1, spc-1, C50F2.2, clr-1, zoo-1, prp-8, apc-17, nhl-2, sdc-3, rig-4, cls-3, ldb-1, rpi-2, Y60A3A.11, C06B8.7, mab-20, daf-2, ten-1,
fzr-1, rpm-1, unc-44, syd-2, F54B3.1, bris-1, gogo-1, mml-1, tmem-131, lsy-12, nlr-1, lit-1, pqn-80, hmr-1, wdfy-3, attf-5, fnip-2, ceh-44, pqn-87, Y50D7A.1, ssl-1, lst-6, cpt-1, daf-1, efn-4,
tftc-1, F26F12.3, tol-1, snrp-200, ebax-1, trr-1, par-3, mnk-1, K09F5.6, F25B4.3, let-765, scpr-1, lrp-2, M01B12.4, Y50D7A.8, ttc-17, unc-40, K10C3.4, sax-7, snx-27, lin-36, sup-37, vps-50, din-1, daf-19,
set-19, mep-1, bltp-2, tsct-2, crb-1, klp-20, hrpu-1, dpy-21, rbc-2, jac-1, gei-8, let-711, pqn-20, F41H10.3, cip-2A, vab-1, myrf-2, snf-6, egl-27, mtm-5, atg-9, Y92H12BM.1, set-16, ced-5, spat-3
